Organism: Homo sapiens
Source: Enrichr library Rare Diseases AutoRIF Gene Lists
Set type: genes associated with a disease
Resource: https://amp.pharm.mssm.edu/geneshot/

Genes (114):
- MIF (macrophage migration inhibitory factor)
- SPOCK2 (SPARC (osteonectin), cwcv and kazal like domains proteoglycan 2)
- SOD3 (superoxide dismutase 3)
- CGA (glycoprotein hormones, alpha polypeptide)
- REN (renin)
- NKX2-1 (NK2 homeobox 1)
- ERAS (ES cell expressed Ras)
- SCGB1A1 (secretoglobin family 1A member 1)
- RELA (RELA proto-oncogene, NF-kB subunit)
- SOD2 (superoxide dismutase 2)
- PCNA (proliferating cell nuclear antigen)
- TNF (tumor necrosis factor)
- FEV (FEV transcription factor, ETS family member)
- GRP (gastrin releasing peptide)
- GSTP1 (glutathione S-transferase pi 1)
- SMAD1 (SMAD family member 1)
- CD4 (CD4 molecule)
- SMAD2 (SMAD family member 2)
- CNP (2',3'-cyclic nucleotide 3' phosphodiesterase)
- MSC (musculin)
- KIT (KIT proto-oncogene, receptor tyrosine kinase)
- LUM (lumican)
- IL10 (interleukin 10)
- BAX (BCL2 associated X, apoptosis regulator)
- SACS (sacsin molecular chaperone)
- LOX (lysyl oxidase)
- CDKN1A (cyclin dependent kinase inhibitor 1A)
- F2 (coagulation factor II, thrombin)
- ABCA3 (ATP binding cassette subfamily A member 3)
- TTPA (alpha tocopherol transfer protein)
- CPVL (carboxypeptidase vitellogenic like)
- MMP9 (matrix metallopeptidase 9)
- MPG (N-methylpurine DNA glycosylase)
- HIF1A (hypoxia inducible factor 1 subunit alpha)
- CXCR2 (C-X-C motif chemokine receptor 2)
- CXCL1 (C-X-C motif chemokine ligand 1)
- CIC (capicua transcriptional repressor)
- SMAD3 (SMAD family member 3)
- FGFR2 (fibroblast growth factor receptor 2)
- MPO (myeloperoxidase)
- PGF (placental growth factor)
- PDGFRB (platelet derived growth factor receptor beta)
- CYP1A2 (cytochrome P450 family 1 subfamily A member 2)
- CCL3 (C-C motif chemokine ligand 3)
- CRP (C-reactive protein)
- ANG (angiogenin)
- NOS3 (nitric oxide synthase 3)
- INHA (inhibin subunit alpha)
- HP (haptoglobin)
- COL18A1 (collagen type XVIII alpha 1 chain)
- EPCAM (epithelial cell adhesion molecule)
- BAD (BCL2 associated agonist of cell death)
- SHH (sonic hedgehog signaling molecule)
- POLE (DNA polymerase epsilon, catalytic subunit)
- TTN (titin)
- CCN2 (cellular communication network factor 2)
- PTGS2 (prostaglandin-endoperoxide synthase 2)
- CXCL2 (C-X-C motif chemokine ligand 2)
- CYP1A1 (cytochrome P450 family 1 subfamily A member 1)
- IL6 (interleukin 6)
- CCL2 (C-C motif chemokine ligand 2)
- ACD (ACD shelterin complex subunit and telomerase recruitment factor)
- TLR4 (toll like receptor 4)
- FGR (FGR proto-oncogene, Src family tyrosine kinase)
- MAL (mal, T cell differentiation protein (MAL blood group))
- HEBP1 (heme binding protein 1)
- DDIT3 (DNA damage inducible transcript 3)
- SOD1 (superoxide dismutase 1)
- EBP (EBP cholestenol delta-isomerase)
- NFE2L2 (NFE2 like bZIP transcription factor 2)
- KL (klotho)
- MPI (mannose phosphate isomerase)
- CD14 (CD14 molecule)
- NQO1 (NAD(P)H quinone dehydrogenase 1)
- FGF7 (fibroblast growth factor 7)
- RHO (rhodopsin)
- CCL4 (C-C motif chemokine ligand 4)
- MIP (major intrinsic protein of lens fiber)
- CD68 (CD68 molecule)
- VIP (vasoactive intestinal peptide)
- POMC (proopiomelanocortin)
- FLT1 (fms related receptor tyrosine kinase 1)
- SFTPC (surfactant protein C)
- EGF (epidermal growth factor)
- FGF10 (fibroblast growth factor 10)
- PAH (phenylalanine hydroxylase)
- MKI67 (marker of proliferation Ki-67)
- TEK (TEK receptor tyrosine kinase)
- MARCO (macrophage receptor with collagenous structure)
- EPO (erythropoietin)
- IGFBP3 (insulin like growth factor binding protein 3)
- VIT (vitrin)
- ACE (angiotensin I converting enzyme)
- AHR (aryl hydrocarbon receptor)
- VEGFA (vascular endothelial growth factor A)
- EGFR (epidermal growth factor receptor)
- IGF1 (insulin like growth factor 1)
- NEB (nebulin)
- KY (kyphoscoliosis peptidase)
- NNT (nicotinamide nucleotide transhydrogenase)
- HGF (hepatocyte growth factor)
- HMOX1 (heme oxygenase 1)
- FAS (Fas cell surface death receptor)
- TGFB1 (transforming growth factor beta 1)
- IL1B (interleukin 1 beta)
- MBL2 (mannose binding lectin 2)
- AGA (aspartylglucosaminidase)
- MUC1 (mucin 1, cell surface associated)
- KDR (kinase insert domain receptor)
- CD34 (CD34 molecule)
- ICAM1 (intercellular adhesion molecule 1)
- ANGPT1 (angiopoietin 1)
- PIP (prolactin induced protein)
- CASP3 (caspase 3)

Gene set: Bronchopulmonary dysplasia
